DDAH2
Homo sapiens, miEAA, NPInter mature

microRNAs (11):
hsa-miR-133b, hsa-miR-139-3p, hsa-miR-187-3p, hsa-miR-34a-3p, hsa-miR-34c-5p, hsa-miR-433-3p, hsa-miR-449a, hsa-miR-449b-3p, hsa-miR-503-3p, hsa-miR-532-3p, hsa-miR-6893-3p
